giant axonal neuropathy 1
Mus musculus, Alliance of Genome Resources disease annotations

An axonal neuopathy that is characterized by progressive motor and sensitive peripheral, central nervous system neuropathy, with axonal loss and giant axonal swellings filled with neurofilaments, and has material basis in autosomal recessive inheritance of homozygous or compound heterozygous mutation in the gigaxonin (GAN) gene on chromosome 16q23.

Identifier: DOID:0090068
Synonyms: GAN1; giant axonal neuropathy 1 (GAN1); giant axonal neuropathy 1, autosomal recessive; giant axonal neuropathy, autosomal recessive
Parent terms: is a autosomal recessive disease; is a Giant Axonal Neuropathy
Evidence codes: IEA electronic annotation; TAS traceable author statement

Associated genes (1):
- Gan (giant axonal neuropathy): implicated, TAS (Gan<tm1Jpj>) PMID:18680552; TAS (Gan<tm1Yany>) PMID:16303566; TAS (Gan<tm1Yany>) PMID:16565160 | implicated via orthology, IEA based on GAN (Hsa)
